Cephalophorus nigrifrons: curated Gene Ontology annotations
Source: UniProt-GOA
Evidence codes: ISS sequence or structural similarity

mitochondrial inner membrane (cellular component, GO:0005743)
- MT-CYB (Cytochrome b): located in, ISS
